# catalytic activity, acting on a protein

Organism: Mus musculus
Source: Gene Ontology annotations
Aspect: molecular function
Further genes annotated only to more specific terms: 2337
Evidence codes: IEA electronic annotation

Catalytic activity that acts to modify a protein.

Genes annotated directly: enables, IEA (6):
Ttll12, Jmjd4, Trim28, Fn3k, Fn3krp, Desi1

Identifier: GO:0140096
Parent terms: is a catalytic activity
Child terms with annotated genes: peptidyltransferase activity (2); peptidyl-prolyl cis-trans isomerase activity (35); protein disulfide isomerase activity (19); protein-glutamine gamma-glutamyltransferase activity (9); ADP-ribosylarginine-[protein] hydrolase activity (2); arginyl-tRNA--protein transferase activity (1); biotin--[biotin carboxyl-carrier protein] ligase activity (1); dihydrolipoyllysine-residue succinyltransferase activity (1); dolichyl-phosphate-mannose-protein mannosyltransferase activity (7); holocytochrome-c synthase activity (1); peptidylamidoglycolate lyase activity (1); polypeptide N-acetylgalactosaminyltransferase activity (18); protein kinase activity (577); protein-lysine 6-oxidase activity (5); phosphoprotein phosphatase activity (161); dihydrolipoyllysine-residue acetyltransferase activity (2); tubulin-tyrosine ligase activity (1); peptide-methionine (S)-S-oxide reductase activity (2); peptidase activity (635); protein methyltransferase activity (99); protein prenyltransferase activity (6); palmitoyl-(protein) hydrolase activity (14); procollagen-lysine 5-dioxygenase activity (3); protein-tyrosine sulfotransferase activity (2); microtubule severing ATPase activity (7); ubiquitin-like modifier activating enzyme activity (11); protein-disulfide reductase activity (36); protein N-acetylglucosaminyltransferase activity (1); glutaminyl-peptide cyclotransferase activity (2); peptidyl-lysine N6-myristoyltransferase activity (2); deoxyhypusine monooxygenase activity (1); protein-cysteine S-acyltransferase activity (27); protein-phosphatidylethanolamide deconjugating activity (4); ubiquitin-like protein transferase activity (475); protein xylosyltransferase activity (2); peptidyl-proline dioxygenase activity (12); protein lysine deacetylase activity (23); peptide-methionine (R)-S-oxide reductase activity (4); lipoyl(octanoyl) transferase activity (1); procollagen glucosyltransferase activity (1); peptidyl-cysteine S-nitrosylase activity (5); protein-malonyllysine demalonylase activity (1); peptidyl-histidine dioxygenase activity (3); [protein]-asparagine 3-dioxygenase activity (1); protein deglycase activity (1); protein adenylylhydrolase activity (1); peptide-O-fucosyltransferase activity (4); protein-glucosylgalactosylhydroxylysine glucosidase activity (1); procollagen galactosyltransferase activity (3); protein-glutamine glutaminase activity (1); protein methylesterase activity (2); microtubule plus end polymerase activity (1); peptidyl-aspartic acid 3-dioxygenase activity (2); protein-glycine ligase activity (3); protein-glutamic acid ligase activity (10); protein-N-terminal glutamine amidohydrolase activity (1); peptidyl-lysine 5-dioxygenase activity (1); protein O-acetylglucosaminyltransferase activity (3); protein-ribulosamine 3-kinase activity (2); protein-fructosamine 3-kinase activity (1)
